Organism: Drosophila melanogaster
Source: Alliance of Genome Resources curated wild-type expression

Genes expressed here (11):
- drl (derailed): (pupal stage P7, immunohistochemistry) PMID:19369566
- fru (fruitless): (pharate adult stage, in situ reporter) PMID:15959468; (pupal stage P7, in situ reporter) PMID:19369566; 3 more
- Gr64b (Gustatory receptor 64b): (adult stage, in situ reporter) PMID:25702577
- hec (hector): (adult stage, in situ reporter) PMID:22140564
- Or67d (Odorant receptor 67d): (adult stage, RNA in situ) PMID:16139209; (adult stage, in situ reporter) PMID:20551440; 5 more
- robo1 (roundabout 1): (pharate adult stage P9, immunohistochemistry) PMID:15056612
- robo3 (roundabout 3): (pharate adult stage P9, immunohistochemistry) PMID:15056612
- sNPF (short neuropeptide F precursor): (adult stage, immunohistochemistry) PMID:20575072; (adult stage, in situ reporter) PMID:20575072
- Ten-a (Tenascin accessory): (pharate adult stage P8, immunohistochemistry) PMID:22425994
- Toll-6 (Toll-6): (pharate adult stage P8, immunohistochemistry) PMID:25741726; (pharate adult stage P8, in situ reporter) PMID:25741726
- Toll-7 (Toll-7): (pharate adult stage P12(i), immunohistochemistry) PMID:25741726; (pharate adult stage P15(ii), immunohistochemistry) PMID:25741726; 13 more

Structure: antennal lobe glomerulus DA1
Dorso-anterior glomerulus of the adult antennal lobe. It lies ventrolateral to glomerulus DL3 and lateral to glomerulus DL4. It is larger in males than females (Grabe et al, 2016).
Identifier: FBbt:00003932
Synonyms: antennal glomerulus DA1
Parent terms: is a adult olfactory antennal lobe glomerulus
